# ICC10

Organism: Homo sapiens
Source: Harmonizome dataset DepMap CRISPR Gene Dependency
Set type: cell line
Association: gene-cell line associations by sensitivity of cell line to gene knockdown
Measurement: relative cell proliferation

Intrahepatic Cholangiocarcinoma cell line (Cancer Dependency Map)

Genes (557):
KCNH1, ZNF611, RBP2, CXCL6, PCBD1, CYP3A7, ZNF618, CREB5, SEMA3C, ACP3, TMUB2, MGRN1, NUPR1, ATRN, LOXHD1, CORO1C, ACTG2, CLPTM1, TMPRSS6, ABHD4, TRPV1, RPRM, FABP1, AAK1, GRIN3A,
CXCL12, LRRC20, SH3BGRL3, CRY2, UGT3A1, ZNF37A, PRR4, LUC7L, SALL3, REG3G, CST3, LRMDA, SYT6, ZNF485, FANCD2OS, RASGEF1A, TBC1D10A, OSGIN1, ARRB2, ARHGAP12, CHST14, DCUN1D4, CCL24, TNF, CPQ,
SENP2, ICAM3, RBMXL3, ASGR1, LENEP, ST3GAL5, MORF4L2, PDK4, RAB42, SIDT1, MDH1, RAB2B, MOGAT1, PRKG1, OR6S1, FOXA2, PHLPP1, ROPN1B, NODAL, UACA, NCSTN, SHISA3, ECRG4, ZNF3, MYO9A,
KMT2E, SPATA12, ASTN1, BAG2, LRRC66, SAGE1, PML, NRG3, OR2AE1, TAT, ERICH5, PDLIM7, PRRX2, PEBP1, ACTL6B, CBLN3, STAG3, FAT4, CDHR1, MYOZ1, ZEB1, TSLIG2, MAP2K7, CNPY4, FIGLA,
PRRT1, SPACDR, ZCCHC17, SZRD1, BMP6, MKRN3, ATL3, KRT72, SLC25A35, SNX21, IGSF8, HIVEP2, RNF148, OR13A1, PACRGL, TGFB2, REPS1, ZNF579, TAFA1, TTC19, DYNC2I2, FRMPD2, AHSP, ACADM, OCM2,
CCL26, ZNF22, STARD13, KHSRP, AP4M1, ZNF503, NEURL4, RBM27, ZNF674, SNPH, NUP37, ASTL, SNCB, GPR108, OR10G3, CAMKV, SCG2, TRAPPC14, C5orf46, RAPH1, C10orf53, ZNF778, NYAP1, LILRB2, TRPV4,
AAAS, RIPK3, TRPM6, HERC3, OR5T1, NUP188, AIF1L, TTC31, RASSF7, ARK2C, MC5R, SLPI, TRPM1, EGR4, DYDC2, OR52N1, ZFPM2, CAMK2B, RNF25, OR4D9, ARL6IP1, MACIR, TEKT3, RASSF1, PPM1K,
MAPK8, PLOD2, GAL3ST3, CSGALNACT2, MPEG1, NRG1, TSC22D3, ANK3, PRF1, MAP2, NREP, TRABD, SCGB3A1, DNASE1L3, FLOT1, OSM, KIF1C, PGAM4, PBRM1, LHFPL4, CRNN, ARL4A, FAHD1, FGL2, IFITM10,
PIEZO1, CYBB, DCXR, PALD1, CSK, PARD3, CTNNA3, FBXW4, CD40, CCDC146, EIF4EBP2, SVIL, FGF11, MAP1LC3C, STEAP3, CLHC1, LSMEM1, ZNF488, MCAM, FGF2, ZNF138, PHF3, ZKSCAN1, TBC1D2B, IFNA2,
LPAR1, SLC25A17, ICAM2, PCDHGA3, ZNF445, STATH, EPN2, PTPN1, ASPSCR1, RBAK, PAPOLA, ZNF239, DEPDC1, CHPF, CTRB1, ELN, CCL25, GANAB, CYP2D6, SPINK2, QKI, KRTDAP, C6orf47, CCDC85B, SIX5,
IL36A, PAK2, BLCAP, VWA5A, PLS1, IQCH, CLDN9, KPNA4, EPS8L3, CCDC7, RHOU, TMEM106A, TMEM145, ZNF394, KCNN2, CTSG, MSH2, RHBDD3, CRACDL, GP9, BTG2, HIGD1B, TICAM2, G6PC3, NDN,
TSSK4, TSC22D4, DAPK2, NELL2, TMEM52B, THNSL2, NEMP1, CAPNS2, OR4A16, C14orf119, UBE2D1, ZNF582, DOP1A, POFUT2, FGFR2, ZC3H3, LUM, PRPH, KLF14, WNT2B, OR7G1, EGR3, SLC67A2, TRPC3, COL4A4,
PLA2G15, ELL3, TEAD1, CFAP70, HNF1B, PRKCI, DIO3, R3HCC1, BPIFB2, GDF6, PRRC2B, VCF2, MND1, PLAU, IRF2BP2, DOCK3, DNAH6, TRIM59, CLEC11A, ZNF24, IL2, MATCAP2, MPZ, CROCC, ACMSD,
MEPE, KLHL4, HDGFL1, SLITRK1, PCDH19, STON1, DAZAP1, SMPD4, SAP30L, UBXN10, ZNF576, OR4C11, EVPLL, DOCK6, OR1C1, OIT3, FAM174A, EPB41L4A, CASP4, RRAGD, HTR1B, CNRIP1, TGM3, PGM5, UNC13C,
BCL2L11, ZCCHC24, MOSPD3, RNASE12, NRP1, ZDHHC19, MTCL2, INAFM1, OR13D1, NEMF, ERLEC1, TAGLN2, SFTPD, HRCT1, FOXO3B, KPNA2, RSBN1L, ANG, MTARC1, MSLN, CHCHD5, CD93, NOS1AP, RNFT1, CSF1R,
THOP1, SEC22C, PSMB11, ZNF362, RPRML, CAPZA1, AGAP9, DPP3, MEIOC, PLXNA3, ZNF580, TET1, THAP7, GATA3, RFFL, GPIHBP1, SHE, C6orf15, SLC7A8, CCDC85C, EML3, JMY, PRKD1, TRIM16, PLCB1,
OGFOD3, TRABD2A, RTP1, CYP2U1, MTM1, NEURL2, EFCAB13, MARK2, PLK5, SPESP1, RHBDD2, MLEC, POR, ANKRD39, NAT14, CIB1, B3GAT3, NEK6, ARHGAP17, FEM1B, TXNDC9, TXNL1, EIF5AL1, PRR35, POM121,
UBLCP1, VKORC1, ALX3, CLN3, BRI3, ZNF337, FBXL17, VRK2, CTDSPL, AMIGO1, MBL2, GUCA2A, PRKD2, SCRN1, CREG2, MGLL, POC1A, ZNF343, TP53INP1, POU5F1, ANKRD61, ZNF557, TMPRSS15, SLC29A4, TNFRSF10C,
API5, TASP1, CIRSR, CCDC97, SEPTIN6, WDR47, SPOCK2, PRADC1, CDC42BPA, LARGE2, OMG, CFAP96, STX17, MAGEA10, C1QTNF9B, FAM171A2, NAA40, TP53BP2, MINDY2, SLC30A7, EVI5, IL12RB1, RNF152, PROB1, UBB,
MTA2, DUSP21, ZNF169, FBXO44, ABCC4, B3GNT1, PROSER1, SPATA16, NHLH1, ERI2, ZNF850, FNDC5, LEAP2, KLF17, RASA4, CTDSPL2, MACROH2A2, DHH, TEPSIN, SPATA31A3, MRAS, GRN, TRIM27, HLA-DOA, SLX9,
IFRD1, VWA3B, TIPE1, UXS1, LCN10, MTMR14, NIPA2, STARD3, JSRP1, RAD51B, HTR1A, AGO1, JRKL, ALG6, C10orf105, CDK5RAP3, WAC, RBFOX2, C20orf141, GJB1, ATP1A2, PRKACG, PBX4, STRIP1, CPNE7,
ZNF213, UBXN11, PTPRB, TRIM56, CALN1, C1QTNF1, CDCA2, OR8S1, GNAI2, GHITM, ZNF142, CDH2, TMEM119, IL1B, HDAC10, LGALS9C, UBR1, SLC5A2, LGR6, ITPKB, DERL1, ZNF526, B4GALT5, ARHGAP11A, FKTN,
OR2L13, KRT40, GALP, MCOLN2, RETN, STAC, STEAP4

Link: https://depmap.org/portal/cell_line/ACH-001834
